microRNA set: GO0043219 lateral loop
Species: Mus musculus
Database: miEAA, miRWalk GO mature

microRNAs (2):
mmu-miR-124-3p, mmu-miR-181a-5p
